otic vesicle development (GO:0071599)
Homo sapiens, miEAA, GO Annotations indirect mature

microRNAs (33):
hsa-miR-8068 hsa-miR-218-5p hsa-miR-4438 hsa-miR-636 hsa-miR-3159 hsa-miR-100-3p hsa-miR-1180-5p hsa-miR-1283 hsa-miR-1252-5p hsa-miR-4761-5p hsa-miR-150-5p hsa-miR-4735-3p hsa-miR-148b-3p hsa-miR-18a-5p hsa-miR-4678 hsa-miR-345-5p hsa-miR-7114-3p hsa-miR-7151-3p hsa-miR-199b-5p hsa-miR-3200-5p hsa-miR-455-5p hsa-miR-6778-3p hsa-miR-619-5p hsa-miR-4804-3p hsa-miR-4517
hsa-miR-18b-5p hsa-miR-146b-5p hsa-miR-199a-5p hsa-miR-6504-3p hsa-miR-331-5p hsa-miR-6814-5p hsa-miR-4720-3p hsa-miR-3618
